Disease: Recurrent Chronic Myelogenous Leukemia, BCR-ABL1 Positive
Species: Homo sapiens
Database: DisGeNET, all sources
UMLS: C0278787
Class: Neoplastic Process

Score below 0.1, mostly text-mined (8):
ABL1 BCR PTK2B FLT3 IL2 EXOSC5 SLCO6A1 GSTK1
